verruciformis
Homo sapiens, Harmonizome dataset GeneRIF Biological Term Annotations

Set type: biological term
Association: gene-biological term associations from literature-supported statements describing functions of genes
Measurement: association by literature curation

Genes (7):
CD83, TMC8, CD1A, TMC6, ATP2A2, FLG, CDH1
